Organism: Rattus norvegicus
Source: Rat Genome Database disease ontology annotations
Evidence codes: ISO sequence orthology

Genes annotated directly (1):
- Slc9a3 (solute carrier family 9 member A3): ISO from OMIM; ISO from ClinVar PMID:16199547

Disease: congenital secretory sodium diarrhea 8
A secretory diarrhea that has material basis in homozygous or compound heterozygous mutation in the SLC9A3 gene on chromosome 5p15.
Identifier: DOID:0060777
Synonyms: congenital sodium diarrhea; CSD; DIAR8; SLC9A3-RELATED CONDITION
Parent terms: is a secretory diarrhea; is a autosomal recessive disease; is a congenital diarrhea
